abnormal adrenal gland zona glomerulosa morphology
Rattus norvegicus, Rat Genome Database, Mammalian Phenotype annotations

any structural anomaly of the narrow subcapsular outer zone of the adrenal cortex where aldosterone is produced

Identifier: MP:0008293
Synonyms: abnormal adrenal glomerulosa morphology; abnormal zona glomerulosa morphology
Parent terms: is a abnormal adrenal cortex morphology

Genes whose perturbation gives this phenotype (1):
- Hsd11b2 (hydroxysteroid 11-beta dehydrogenase 2): PMID:26077568
